DNMT3B
Homo sapiens, miEAA, miRTarBase mature

microRNAs (14):
- hsa-miR-124-3p
- hsa-miR-148a-3p
- hsa-miR-200b-3p
- hsa-miR-200c-3p
- hsa-miR-26a-5p
- hsa-miR-29a-3p
- hsa-miR-29b-3p
- hsa-miR-29c-3p
- hsa-miR-29c-5p
- hsa-miR-335-5p
- hsa-miR-369-5p
- hsa-miR-375-3p
- hsa-miR-506-3p
- hsa-miR-93-5p
